# developmental and epileptic encephalopathy 76

Organism: Drosophila melanogaster
Source: Alliance of Genome Resources disease annotations
Evidence codes: IEA electronic annotation

A developmental and epileptic encephalopathy characterized by early-onset, usually refractory, seizures, severely delayed global development, hypotonia, peripheral spasticity, and abnormalities on brain imaging that has material basis in homozygous or compound heterozygous mutation in the ACTL6B gene on chromosome 7q22.1.

Associated genes (1):
- Bap55 (Brahma associated protein 55kD): implicated via orthology, IEA based on ACTL6B (Hsa)

Identifier: DOID:0112212
Synonyms: ACTL6B-RELATED RECESSIVE EPILEPSY; DECAM; DEE76; developmental delay, epileptic encephalopathy, cerebral atrophy, and abnormal myelination; developmental delay, epileptic endephalopathy, cerebral atrophy, and abnormal myelination; early infantile epileptic encephalopathy 76
Parent terms: is a early infantile epileptic encephalopathy; is a autosomal recessive disease; is a developmental and epileptic encephalopathy
